Organism: Homo sapiens
Source: miEAA, miRTarBase mature

microRNAs (5):
- hsa-miR-4632-3p
- hsa-miR-185-5p
- hsa-miR-6746-3p
- hsa-miR-1226-3p
- hsa-miR-10a-5p

microRNA set: MSANTD1
